GO term: negative regulation of mitochondrial fission
Species: Rattus norvegicus
Database: Gene Ontology annotations
Description: Any process that decreases the rate, frequency or extent of mitochondrial fission. Mitochondrial fission is the division of a mitochondrion within a cell to form two or more separate mitochondrial compartments.
Identifier: GO:0090258
Synonyms: negative regulation of mitochondrial division
Parent terms: is a negative regulation of organelle organization; is a negative regulation of developmental process; is a regulation of mitochondrial fission
Regulates: negatively regulates mitochondrial fission
Aspect: biological process
Evidence codes: IEA electronic annotation; IMP mutant phenotype; ISO sequence orthology; ISS sequence or structural similarity

Genes annotated directly (8):
- Prkn (parkin RBR E3 ubiquitin protein ligase): involved in, IMP PMID:24096089
- Pink1 (PTEN induced kinase 1): involved in, IEA; ISO
- Ppargc1a (PPARG coactivator 1 alpha): involved in, IMP PMID:23449689
- Mfn2 (mitofusin 2): involved in, IMP PMID:28478070; IEA
- C8h11orf65 (similar to human chromosome 11 open reading frame 65): involved in, ISS; ISO
- Mfn1 (mitofusin 1): involved in, IMP PMID:18832378; IEA
- Mapt (microtubule-associated protein tau): involved in, ISO
- Pparg (peroxisome proliferator-activated receptor gamma): involved in, ISO
